Organism: Homo sapiens
Source: ChEA3, ARCHS4 co-expression library
Content: the 300 genes whose expression follows the factor's most closely across public RNA-seq samples

Co-expressed genes (300):
SPATA4, NOG, ZNF688, BTBD7P1, SHOX, RBM22P2, PCDHB1, NEK8, APOOL, CER1, LRTM1, LPIN3, DIS3L, SLC60A2P1, LYPD4, MARVELD2, PLD5, RPS6KA6, MTCYBP18, HS3ST1, MYADML, FAM124A, AFMID, PTGR3, CEP43,
ZNF333, SPATA17, ARID3A, ZNF320, EOMES, MOGAT3, CNR2, SLC25A45, NEUROD2, AMFR, WNT3, DAAM1, TNFSF13B, HAS2, TMEM68, B3GNT7, RNF168, MARCKSL1P2, PDZD7, APOBEC3D, CRIPTO3, LIN52, RPSAP48, ZNF414, ZBTB8A,
HEPACAM, MTHFD2P1, ZNF557, ZBTB8B, NTNG1, VRK3, GDPGP1, IGHD1-1, IGHD1-14, IGHD1-20, IGHD1-26, IGHD1-7, IGHD1OR15-1A, IGHD1OR15-1B, IGHD2-21, IGHD4-11, IGHD4-17, IGHD4-23, IGHD4-4, IGHD4OR15-4A, IGHD4OR15-4B, IGHD5-12, IGHD5-18, IGHD5-24, IGHD5-5,
IGHD5OR15-5A, IGHD5OR15-5B, IGHD6-13, IGHD6-19, IGHD6-25, IGHD6-6, IGHD7-27, IGHVIII-22-2, TRBD1, TRDD1, TRDD2, TRDD3, NMTRS-TGA3-1, TRIM60P10Y, RNF122, ELOCP4, PDE11A, IGHD3OR15-3A, IGHD3OR15-3B, SLC2A4, TSPY21P, NODAL, KRTAP5-14P, ELOCP13, ZNF26,
YWHAEP2, CA5A, TSPY16P, MTND3P3, IGHD2OR15-2A, IGHD2OR15-2B, MIX23, ELOCP9, CDY8P, CPEB1, SCLY, NPFFR1, U2AF2, BLTP2, BCDIN3D, MTND3P20, SEZ6, LIPH, UPF1, RAD52, MED19, MAST4, HMGN1P14, RBFOX3, GANAB,
MARVELD3, ZNG1E, RPL3P2, PGBD4, SENP7, TFAP4, MYO15A, STPG1, CNNM2, TSLIG1, MINK1, IGKV2D-36, SLITRK4, SUZ12P1, TMEM266, WIPF3, RHOBTB3, TCF23, HNRNPA1P54, ZNF716, BCL2L10, NOP9, SDF4, CACNA1D, ZNF665,
ELOCP10, ELOCP34, HNRNPA1P8, SENP5, SMG5, GPLD1, TAOK2, MTCO1P2, XPNPEP3, ZNG1C, ZC3H8, PPP1R9B, PRRC2A, NUCB1, TPRXL, ATXN7L3, MTND4P35, NFE2L1, PPM1K, KCNJ15, MTND4P24, ZNF215, ZNF90, ISY1-RAB43, ZNF713,
FADS3, RAB35, MTND4LP30, CRIPTOP1, DKK4, HCAR1, USP9YP24, MCF2L2, APH1A, HAPLN1, SEC61A1, INPPL1, EYA1, FAM184B, FAM221A, TMTC3, ARHGEF26, SZRD1, BRK1P2, MORN3, KPNA7, ZNF70, GEMIN6, SUPT6H, AP4S1,
HDLBP, MOGS, KIR3DX1, MYH9, GDF9, CCDC27, SLITRK5, IGHVII-67-1, CCDC81, SH3BP5L, USP8, OR7D2, PSKH2, KDM5C, EEF1GP1, SLC36A2, ZNF793, WEE2, TMEM259, FAM168B, FABP5, HNRNPA1P40, RAB12, DNAJC5, GNB1,
PRKCSH, RPS14P8, USP5, GPR82, PPP6R1, SNRNP70, CENPB, MYO3B, HDGF, CCNB3P1, METTL2A, AKT1, ARHGEF2, LMOD3, PLXNB2, EIF4G1, ERCC4, RPS6P20, COMMD4, CHPF2, EVX1, UBE2V1P7, ALG14, GTF2H5, MGAT4B,
EEF2, TMEM105, RPL21P7, GSC, ZNF891, GJD2, NELFB, MINAR2, TLN1, BAG6, ACIN1, RHBG, NIFKP4, TUBB8P7, ANKRD52, UBTF, GRINA, HNRNPUL2-BSCL2, RASGEF1B, HNRNPUL1, CCNI2, PKD1L2, INTS1, EHBP1L1, CYP26A1,
EEF1A1P9, U2AF1L4, RPL21P135, SBF1, CARMIL1, GNB2, ZNF843, PRPF19, FLII, FAAP24, UQCRHL, TUBB7P, GLYR1, TRIM72, ZNF840P, ELOCP17, RHD, USP27X, DNMT3A, RNF152, MACC1, PNPLA6, EEF1A1P8, FAM120A, HTATSF1P1

Transcription factor: MIXL1 (Mix paired-like homeobox)
